# Oocyte meiosis

Organism: Homo sapiens
Source: miEAA, KEGG mature

microRNAs (1618):
hsa-miR-5192, hsa-miR-194-5p, hsa-miR-4777-3p, hsa-miR-877-3p, hsa-miR-505-5p, hsa-miR-4447, hsa-miR-6499-3p, hsa-miR-4685-3p, hsa-miR-548at-5p, hsa-miR-1227-3p, hsa-miR-4639-3p, hsa-miR-216a-5p, hsa-miR-583, hsa-miR-5003-5p, hsa-miR-3127-3p, hsa-miR-1304-5p, hsa-miR-4635, hsa-miR-1825, hsa-miR-6859-3p, hsa-miR-4477a, hsa-miR-519b-3p, hsa-miR-216a-3p, hsa-miR-584-5p, hsa-miR-6739-3p, hsa-miR-4733-5p,
hsa-miR-382-5p, hsa-miR-3974, hsa-miR-548ak, hsa-miR-147a, hsa-miR-6880-5p, hsa-miR-4666a-3p, hsa-miR-548ab, hsa-miR-4421, hsa-miR-18b-3p, hsa-miR-4701-5p, hsa-miR-4458, hsa-miR-129-1-3p, hsa-miR-548h-5p, hsa-miR-4656, hsa-miR-520d-5p, hsa-miR-1226-3p, hsa-miR-30a-5p, hsa-miR-6717-5p, hsa-miR-6514-3p, hsa-miR-545-5p, hsa-let-7g-5p, hsa-miR-451a, hsa-miR-6502-5p, hsa-miR-4727-5p, hsa-miR-215-5p,
hsa-miR-4670-3p, hsa-miR-25-3p, hsa-miR-5191, hsa-miR-657, hsa-miR-4649-3p, hsa-miR-6763-3p, hsa-miR-6874-3p, hsa-miR-3916, hsa-miR-634, hsa-miR-6827-3p, hsa-miR-92a-2-5p, hsa-miR-139-5p, hsa-miR-1343-5p, hsa-miR-655-3p, hsa-miR-3617-3p, hsa-miR-374c-3p, hsa-miR-5688, hsa-miR-4753-3p, hsa-miR-6813-5p, hsa-miR-6089, hsa-miR-6731-5p, hsa-miR-7844-5p, hsa-miR-223-3p, hsa-miR-2116-3p, hsa-let-7c-3p,
hsa-miR-3158-3p, hsa-miR-635, hsa-miR-203a-3p, hsa-miR-4705, hsa-miR-4758-3p, hsa-miR-4667-3p, hsa-miR-6728-5p, hsa-miR-22-5p, hsa-miR-548a-5p, hsa-miR-6875-3p, hsa-miR-485-5p, hsa-miR-4488, hsa-miR-185-3p, hsa-miR-188-5p, hsa-miR-432-3p, hsa-miR-3688-3p, hsa-miR-6811-3p, hsa-miR-141-3p, hsa-miR-34c-5p, hsa-miR-4267, hsa-miR-491-3p, hsa-miR-143-5p, hsa-miR-573, hsa-miR-31-3p, hsa-miR-3152-5p,
hsa-miR-6782-3p, hsa-miR-766-3p, hsa-miR-4709-5p, hsa-miR-3164, hsa-miR-122b-5p, hsa-miR-6828-5p, hsa-miR-508-5p, hsa-miR-302f, hsa-miR-4284, hsa-miR-5589-5p, hsa-miR-1205, hsa-miR-631, hsa-miR-7843-5p, hsa-miR-576-5p, hsa-miR-3660, hsa-miR-570-3p, hsa-miR-520b-3p, hsa-miR-661, hsa-miR-3920, hsa-miR-6893-3p, hsa-miR-4717-5p, hsa-miR-553, hsa-miR-6760-5p, hsa-miR-21-3p, hsa-miR-3168,
hsa-miR-5196-3p, hsa-miR-1913, hsa-miR-410-3p, hsa-miR-4715-3p, hsa-miR-183-5p, hsa-miR-484, hsa-miR-3150b-3p, hsa-miR-497-5p, hsa-miR-130b-5p, hsa-miR-5699-5p, hsa-miR-4307, hsa-miR-107, hsa-miR-326, hsa-miR-7111-3p, hsa-miR-6876-5p, hsa-miR-570-5p, hsa-miR-548bb-5p, hsa-miR-7845-5p, hsa-miR-6822-5p, hsa-miR-613, hsa-miR-196a-5p, hsa-miR-4498, hsa-miR-548c-3p, hsa-miR-606, hsa-miR-4737,
hsa-miR-4672, hsa-miR-5007-3p, hsa-miR-3671, hsa-miR-3129-3p, hsa-miR-3616-5p, hsa-miR-4291, hsa-miR-518c-3p, hsa-miR-5683, hsa-miR-3689a-3p, hsa-miR-6797-5p, hsa-let-7a-5p, hsa-miR-4257, hsa-miR-6845-3p, hsa-miR-192-3p, hsa-miR-4793-5p, hsa-miR-601, hsa-miR-6507-3p, hsa-miR-8082, hsa-miR-548as-3p, hsa-miR-3614-3p, hsa-miR-183-3p, hsa-miR-148a-5p, hsa-miR-4502, hsa-miR-569, hsa-miR-4420,
hsa-miR-548ac, hsa-miR-7151-5p, hsa-miR-302b-3p, hsa-miR-2276-5p, hsa-miR-378a-3p, hsa-miR-7154-3p, hsa-miR-493-3p, hsa-miR-4659b-3p, hsa-miR-3166, hsa-miR-4777-5p, hsa-miR-186-5p, hsa-miR-1294, hsa-miR-449b-3p, hsa-miR-4476, hsa-miR-3609, hsa-miR-548ap-5p, hsa-miR-5186, hsa-miR-3924, hsa-miR-362-5p, hsa-miR-511-3p, hsa-miR-125a-3p, hsa-miR-8075, hsa-miR-4513, hsa-miR-4304, hsa-miR-6852-3p,
hsa-miR-17-5p, hsa-miR-3942-3p, hsa-miR-6740-5p, hsa-miR-3612, hsa-miR-301b-5p, hsa-miR-6754-5p, hsa-miR-620, hsa-miR-3622b-5p, hsa-miR-5190, hsa-miR-577, hsa-let-7a-3p, hsa-miR-6744-5p, hsa-miR-486-5p, hsa-miR-660-5p, hsa-miR-1244, hsa-miR-515-3p, hsa-miR-4733-3p, hsa-miR-579-3p, hsa-miR-375-3p, hsa-miR-653-3p, hsa-miR-450a-2-3p, hsa-miR-1915-5p, hsa-miR-648, hsa-miR-4716-5p, hsa-miR-30c-1-3p,
hsa-miR-5706, hsa-miR-548w, hsa-miR-1262, hsa-miR-6831-5p, hsa-miR-4724-5p, hsa-miR-3934-5p, hsa-miR-548e-5p, hsa-miR-7-1-3p, hsa-miR-1909-5p, hsa-miR-7847-3p, hsa-miR-302c-5p, hsa-miR-298, hsa-miR-100-3p, hsa-miR-98-5p, hsa-miR-21-5p, hsa-miR-7850-5p, hsa-miR-2467-5p, hsa-miR-5588-5p, hsa-miR-6829-3p, hsa-miR-5696, hsa-miR-6079, hsa-miR-6732-5p, hsa-miR-372-5p, hsa-miR-377-5p, hsa-miR-4328,
hsa-miR-6779-3p, hsa-miR-6509-5p, hsa-miR-6769a-3p, hsa-miR-514a-5p, hsa-miR-450a-1-3p, hsa-miR-1234-3p, hsa-miR-1324, hsa-miR-548az-3p, hsa-miR-4802-5p, hsa-miR-4659a-3p, hsa-miR-3925-5p, hsa-miR-3128, hsa-miR-4712-3p, hsa-miR-3606-3p, hsa-miR-181a-2-3p, hsa-miR-7161-3p, hsa-miR-548aq-3p, hsa-miR-1266-5p, hsa-miR-4708-5p, hsa-miR-4696, hsa-miR-1301-5p, hsa-miR-578, hsa-miR-581, hsa-miR-4492, hsa-miR-222-3p,
hsa-miR-26b-3p, hsa-miR-4433a-3p, hsa-miR-3126-3p, hsa-miR-520g-5p, hsa-miR-548o-3p, hsa-miR-4720-5p, hsa-miR-1184, hsa-miR-4270, hsa-miR-4516, hsa-miR-4799-5p, hsa-miR-548b-3p, hsa-miR-133a-3p, hsa-miR-524-5p, hsa-miR-3173-5p, hsa-miR-548z, hsa-miR-6747-3p, hsa-miR-4775, hsa-miR-3200-5p, hsa-miR-208a-5p, hsa-miR-5000-5p, hsa-miR-3123, hsa-miR-4768-3p, hsa-miR-4259, hsa-miR-1183, hsa-miR-372-3p,
hsa-miR-191-5p, hsa-miR-6817-3p, hsa-miR-6802-5p, hsa-miR-4433a-5p, hsa-miR-3148, hsa-miR-7976, hsa-miR-526b-5p, hsa-miR-1273h-3p, hsa-miR-548g-3p, hsa-miR-1247-3p, hsa-miR-548k, hsa-miR-4260, hsa-miR-5699-3p, hsa-miR-6795-5p, hsa-miR-544b, hsa-miR-4659a-5p, hsa-miR-548a-3p, hsa-miR-452-3p, hsa-miR-6761-5p, hsa-miR-548i, hsa-miR-181d-5p, hsa-miR-4441, hsa-miR-15b-3p, hsa-miR-4724-3p, hsa-miR-6857-3p,
hsa-miR-520f-5p, hsa-miR-609, hsa-miR-590-3p, hsa-miR-6780b-5p, hsa-miR-4675, hsa-miR-335-3p, hsa-miR-4796-3p, hsa-miR-208a-3p, hsa-miR-597-3p, hsa-miR-875-3p, hsa-miR-532-3p, hsa-miR-6088, hsa-miR-101-5p, hsa-miR-130b-3p, hsa-miR-7702, hsa-miR-3659, hsa-miR-548x-3p, hsa-miR-361-5p, hsa-miR-4509, hsa-miR-5089-3p, hsa-miR-7156-5p, hsa-miR-671-5p, hsa-miR-887-5p, hsa-miR-744-5p, hsa-miR-205-5p,
hsa-miR-340-5p, hsa-miR-548am-3p, hsa-miR-4691-3p, hsa-miR-4526, hsa-miR-6084, hsa-miR-502-5p, hsa-miR-1470, hsa-miR-6814-5p, hsa-miR-219b-3p, hsa-miR-99a-3p, hsa-miR-381-3p, hsa-miR-342-5p, hsa-miR-4700-3p, hsa-miR-5187-5p, hsa-miR-3187-3p, hsa-miR-6721-5p, hsa-miR-6762-5p, hsa-miR-1245b-5p, hsa-miR-4731-3p, hsa-miR-6735-5p, hsa-miR-4755-5p, hsa-miR-149-5p, hsa-miR-3617-5p, hsa-miR-6510-5p, hsa-miR-8085,
hsa-miR-3689b-3p, hsa-miR-4319, hsa-miR-520c-3p, hsa-miR-4485-5p, hsa-miR-6851-5p, hsa-miR-6748-3p, hsa-miR-4429, hsa-miR-545-3p, hsa-miR-342-3p, hsa-miR-3167, hsa-miR-3620-3p, hsa-miR-1253, hsa-miR-5581-3p, hsa-miR-4693-3p, hsa-miR-4701-3p, hsa-miR-371a-3p, hsa-miR-302d-5p, hsa-miR-3664-3p, hsa-miR-580-5p, hsa-miR-6752-3p, hsa-miR-561-3p, hsa-miR-4717-3p, hsa-miR-432-5p, hsa-miR-380-3p, hsa-miR-627-3p,
hsa-miR-5587-3p, hsa-miR-559, hsa-miR-6778-5p, hsa-miR-200b-3p, hsa-miR-548ay-5p, hsa-miR-449b-5p, hsa-miR-550b-2-5p, hsa-miR-3691-5p, hsa-miR-4534, hsa-miR-4289, hsa-miR-6815-3p, hsa-miR-154-5p, hsa-miR-4729, hsa-miR-605-3p, hsa-miR-297, hsa-miR-3691-3p, hsa-miR-411-3p, hsa-miR-212-5p, hsa-miR-1305, hsa-miR-6741-3p, hsa-miR-3657, hsa-miR-3646, hsa-miR-4261, hsa-miR-891b, hsa-miR-548ar-3p,
hsa-miR-670-3p, hsa-miR-585-3p, hsa-miR-502-3p, hsa-miR-195-3p, hsa-miR-3157-5p, hsa-miR-6867-5p, hsa-miR-4695-3p, hsa-miR-4280, hsa-miR-27b-3p, hsa-miR-4671-3p, hsa-miR-5090, hsa-miR-155-5p, hsa-miR-6839-5p, hsa-miR-24-3p, hsa-miR-302b-5p, hsa-miR-593-5p, hsa-miR-3926, hsa-miR-4747-3p, hsa-miR-6775-5p, hsa-miR-30e-5p, hsa-miR-1273h-5p, hsa-miR-557, hsa-miR-6760-3p, hsa-miR-6805-5p, hsa-miR-4514,
hsa-miR-221-3p, hsa-miR-200a-3p, hsa-miR-1251-3p, hsa-miR-548ba, hsa-miR-1226-5p, hsa-miR-6820-3p, hsa-miR-151a-3p, hsa-miR-5008-5p, hsa-miR-6782-5p, hsa-miR-15b-5p, hsa-miR-190b-5p, hsa-miR-4286, hsa-miR-668-3p, hsa-miR-4632-5p, hsa-miR-2110, hsa-miR-6833-5p, hsa-miR-5001-3p, hsa-miR-30e-3p, hsa-miR-346, hsa-miR-153-5p, hsa-miR-3188, hsa-miR-204-5p, hsa-miR-486-3p, hsa-miR-122-5p, hsa-miR-6764-3p,
hsa-miR-4287, hsa-miR-651-3p, hsa-miR-338-3p, hsa-miR-454-3p, hsa-miR-503-3p, hsa-miR-548l, hsa-miR-6827-5p, hsa-miR-603, hsa-miR-6883-5p, hsa-miR-6870-5p, hsa-miR-629-3p, hsa-miR-3185, hsa-miR-4798-5p, hsa-miR-510-5p, hsa-miR-302a-5p, hsa-miR-151a-5p, hsa-miR-3622b-3p, hsa-miR-17-3p, hsa-miR-4448, hsa-miR-6861-5p, hsa-miR-181b-3p, hsa-miR-6745, hsa-miR-6868-3p, hsa-miR-5011-5p, hsa-miR-4535,
hsa-miR-16-5p, hsa-miR-181a-5p, hsa-miR-2392, hsa-miR-6779-5p, hsa-miR-211-5p, hsa-miR-6770-5p, hsa-miR-4669, hsa-miR-4774-3p, hsa-miR-4772-5p, hsa-miR-4779, hsa-miR-548ad-5p, hsa-miR-4713-3p, hsa-miR-4689, hsa-miR-1277-5p, hsa-miR-548aj-3p, hsa-miR-4778-5p, hsa-miR-3611, hsa-miR-548aj-5p, hsa-miR-653-5p, hsa-miR-4763-3p, hsa-miR-6756-5p, hsa-miR-758-5p, hsa-miR-3156-3p, hsa-miR-195-5p, hsa-miR-7157-5p,
hsa-miR-4658, hsa-miR-30c-2-3p, hsa-miR-4306, hsa-miR-412-3p, hsa-miR-485-3p, hsa-miR-5088-3p, hsa-miR-3667-3p, hsa-miR-625-5p, hsa-miR-497-3p, hsa-miR-6824-3p, hsa-miR-6854-5p, hsa-miR-4690-3p, hsa-miR-493-5p, hsa-miR-96-3p, hsa-miR-4687-5p, hsa-miR-548y, hsa-miR-93-5p, hsa-miR-4799-3p, hsa-miR-211-3p, hsa-miR-8055, hsa-miR-548au-3p, hsa-miR-944, hsa-miR-5583-5p, hsa-miR-8081, hsa-miR-330-3p,
hsa-miR-3115, hsa-miR-448, hsa-miR-4438, hsa-let-7f-5p, hsa-miR-938, hsa-miR-103a-3p, hsa-miR-4633-5p, hsa-miR-3689d, hsa-miR-3935, hsa-miR-7160-5p, hsa-miR-4649-5p, hsa-miR-6841-3p, hsa-miR-1909-3p, hsa-miR-6759-3p, hsa-miR-3686, hsa-miR-877-5p, hsa-miR-19a-5p, hsa-miR-6857-5p, hsa-miR-6799-5p, hsa-miR-549a-3p, hsa-miR-6738-3p, hsa-miR-4781-3p, hsa-miR-619-3p, hsa-miR-5693, hsa-miR-6512-3p,
hsa-miR-130a-3p, hsa-miR-224-3p, hsa-miR-4422, hsa-miR-527, hsa-miR-4524a-5p, hsa-miR-548ax, hsa-miR-5197-5p, hsa-miR-890, hsa-miR-6773-3p, hsa-miR-4302, hsa-miR-548p, hsa-miR-492, hsa-miR-519c-5p, hsa-miR-125b-2-3p, hsa-miR-126-3p, hsa-miR-526a-5p, hsa-miR-548ao-5p, hsa-miR-5007-5p, hsa-miR-6777-3p, hsa-miR-4694-3p, hsa-miR-1283, hsa-miR-4660, hsa-miR-4789-5p, hsa-miR-8054, hsa-miR-4650-5p,
hsa-miR-548as-5p, hsa-miR-4801, hsa-miR-548an, hsa-miR-3929, hsa-miR-3605-5p, hsa-miR-4434, hsa-miR-607, hsa-miR-7110-3p, hsa-miR-889-5p, hsa-miR-6866-3p, hsa-miR-4711-5p, hsa-miR-3922-3p, hsa-let-7b-3p, hsa-miR-6871-5p, hsa-miR-6834-5p, hsa-miR-145-5p, hsa-miR-4721, hsa-miR-885-5p, hsa-miR-6895-5p, hsa-miR-6513-3p, hsa-miR-6730-5p, hsa-miR-589-3p, hsa-miR-3619-5p, hsa-miR-218-2-3p, hsa-miR-4782-5p,
hsa-miR-34b-3p, hsa-miR-650, hsa-miR-3934-3p, hsa-miR-4783-5p, hsa-miR-7109-5p, hsa-miR-2277-3p, hsa-miR-1237-3p, hsa-miR-8070, hsa-miR-595, hsa-miR-7107-5p, hsa-miR-520c-5p, hsa-miR-10a-5p, hsa-miR-335-5p, hsa-miR-659-5p, hsa-miR-8078, hsa-miR-4439, hsa-miR-6858-5p, hsa-miR-454-5p, hsa-miR-1322, hsa-miR-522-5p, hsa-miR-149-3p, hsa-miR-587, hsa-miR-376a-3p, hsa-miR-4520-3p, hsa-miR-5590-3p,
hsa-miR-3665, hsa-miR-3157-3p, hsa-miR-6868-5p, hsa-miR-1910-5p, hsa-miR-770-5p, hsa-miR-518d-5p, hsa-miR-4708-3p, hsa-miR-7155-5p, hsa-miR-30d-5p, hsa-miR-6859-5p, hsa-miR-548ah-5p, hsa-miR-6846-5p, hsa-miR-6068, hsa-miR-3190-3p, hsa-miR-4639-5p, hsa-miR-670-5p, hsa-miR-146b-3p, hsa-miR-196b-5p, hsa-miR-5701, hsa-miR-4453, hsa-miR-3908, hsa-miR-299-3p, hsa-miR-939-5p, hsa-miR-520d-3p, hsa-miR-10b-5p,
hsa-miR-33a-5p, hsa-miR-32-5p, hsa-miR-5681a, hsa-miR-3142, hsa-miR-4753-5p, hsa-miR-4795-5p, hsa-miR-5583-3p, hsa-miR-3160-3p, hsa-miR-6833-3p, hsa-miR-3944-5p, hsa-miR-4703-5p, hsa-miR-1248, hsa-miR-376c-3p, hsa-miR-664b-5p, hsa-miR-4723-3p, hsa-miR-193a-5p, hsa-miR-6810-5p, hsa-miR-193b-3p, hsa-miR-4470, hsa-miR-6809-3p, hsa-miR-558, hsa-miR-622, hsa-miR-519b-5p, hsa-miR-8071, hsa-miR-6876-3p,
hsa-miR-550a-5p, hsa-miR-1307-3p, hsa-miR-1278, hsa-miR-187-5p, hsa-miR-202-5p, hsa-miR-4648, hsa-miR-2682-3p, hsa-miR-421, hsa-miR-140-5p, hsa-miR-4446-3p, hsa-miR-5584-5p, hsa-miR-5692a, hsa-miR-675-3p, hsa-miR-6893-5p, hsa-miR-6793-3p, hsa-miR-6838-3p, hsa-miR-6836-5p, hsa-miR-181b-5p, hsa-miR-10b-3p, hsa-miR-500b-5p, hsa-miR-4778-3p, hsa-miR-519e-5p, hsa-miR-6845-5p, hsa-miR-190a-3p, hsa-miR-3663-3p,
hsa-miR-548b-5p, hsa-miR-6083, hsa-miR-3136-3p, hsa-miR-4760-3p, hsa-miR-5580-3p, hsa-miR-519d-3p, hsa-miR-5579-3p, hsa-miR-6806-5p, hsa-miR-370-3p, hsa-miR-33b-3p, hsa-miR-22-3p, hsa-miR-487a-3p, hsa-miR-4297, hsa-miR-4477b, hsa-miR-188-3p, hsa-miR-1323, hsa-miR-154-3p, hsa-miR-760, hsa-miR-5571-5p, hsa-miR-499b-3p, hsa-miR-6132, hsa-miR-4318, hsa-miR-7-2-3p, hsa-miR-3664-5p, hsa-miR-146a-3p,
hsa-miR-6862-5p, hsa-miR-1229-3p, hsa-miR-6769b-3p, hsa-miR-2681-5p, hsa-miR-3161, hsa-miR-769-5p, hsa-miR-4699-5p, hsa-miR-6794-5p, hsa-miR-3936, hsa-miR-6798-5p, hsa-miR-7112-3p, hsa-miR-100-5p, hsa-miR-331-3p, hsa-miR-20a-5p, hsa-miR-548o-5p, hsa-miR-4524b-5p, hsa-miR-6734-3p, hsa-miR-6720-5p, hsa-miR-1976, hsa-miR-3189-3p, hsa-miR-6738-5p, hsa-miR-23a-3p, hsa-miR-20b-5p, hsa-miR-4722-3p, hsa-miR-1268b,
hsa-miR-548x-5p, hsa-miR-4692, hsa-miR-374c-5p, hsa-miR-3973, hsa-miR-656-3p, hsa-miR-10a-3p, hsa-miR-874-3p, hsa-miR-5703, hsa-miR-423-3p, hsa-miR-4518, hsa-miR-4252, hsa-miR-548ai, hsa-miR-4769-5p, hsa-miR-6887-5p, hsa-miR-6888-5p, hsa-miR-4790-5p, hsa-miR-6878-5p, hsa-miR-3134, hsa-miR-3197, hsa-miR-548aa, hsa-miR-513c-3p, hsa-miR-6873-3p, hsa-miR-4668-5p, hsa-miR-4761-3p, hsa-miR-6739-5p,
hsa-miR-3662, hsa-miR-192-5p, hsa-miR-3125, hsa-miR-6826-5p, hsa-miR-520e-3p, hsa-miR-6840-3p, hsa-miR-323a-5p, hsa-miR-2681-3p, hsa-miR-5582-5p, hsa-miR-4790-3p, hsa-miR-522-3p, hsa-miR-5700, hsa-miR-4700-5p, hsa-miR-4452, hsa-miR-6751-5p, hsa-miR-455-3p, hsa-miR-30b-3p, hsa-miR-4707-5p, hsa-miR-7159-3p, hsa-miR-1910-3p, hsa-miR-370-5p, hsa-miR-18a-5p, hsa-miR-885-3p, hsa-miR-29b-3p, hsa-miR-99a-5p,
hsa-miR-18b-5p, hsa-miR-6884-5p, hsa-miR-152-5p, hsa-miR-302c-3p, hsa-miR-4744, hsa-miR-186-3p, hsa-miR-4709-3p, hsa-miR-4735-5p, hsa-miR-218-5p, hsa-miR-638, hsa-miR-4719, hsa-miR-302a-3p, hsa-miR-9-3p, hsa-miR-466, hsa-miR-6763-5p, hsa-miR-876-3p, hsa-miR-551b-5p, hsa-miR-185-5p, hsa-miR-6867-3p, hsa-miR-5094, hsa-miR-324-5p, hsa-miR-548q, hsa-miR-564, hsa-miR-4511, hsa-miR-4432,
hsa-miR-6794-3p, hsa-miR-4290, hsa-miR-605-5p, hsa-miR-4540, hsa-miR-3121-3p, hsa-miR-27a-3p, hsa-miR-1207-5p, hsa-miR-4423-5p, hsa-miR-3127-5p, hsa-miR-3681-3p, hsa-miR-5047, hsa-miR-6768-5p, hsa-miR-6803-5p, hsa-miR-4301, hsa-miR-4650-3p, hsa-miR-548ae-5p, hsa-miR-660-3p, hsa-miR-504-3p, hsa-miR-4272, hsa-miR-526b-3p, hsa-miR-371a-5p, hsa-miR-302d-3p, hsa-miR-599, hsa-miR-6786-3p, hsa-miR-764,
hsa-miR-744-3p, hsa-miR-1290, hsa-miR-1245b-3p, hsa-miR-449a, hsa-miR-7158-3p, hsa-miR-425-5p, hsa-miR-93-3p, hsa-miR-219a-5p, hsa-miR-125b-1-3p, hsa-miR-876-5p, hsa-miR-323a-3p, hsa-miR-6783-5p, hsa-miR-3910, hsa-miR-641, hsa-miR-197-3p, hsa-miR-4253, hsa-miR-302e, hsa-miR-301a-5p, hsa-miR-7974, hsa-let-7b-5p, hsa-miR-6749-3p, hsa-miR-148a-3p, hsa-miR-145-3p, hsa-miR-7855-5p, hsa-miR-3184-5p,
hsa-miR-6127, hsa-miR-101-3p, hsa-miR-320d, hsa-miR-509-5p, hsa-miR-515-5p, hsa-miR-4741, hsa-miR-92a-3p, hsa-miR-585-5p, hsa-miR-4271, hsa-miR-128-3p, hsa-miR-541-3p, hsa-miR-4731-5p, hsa-miR-7156-3p, hsa-miR-4323, hsa-let-7a-2-3p, hsa-miR-4530, hsa-miR-3173-3p, hsa-miR-129-5p, hsa-miR-1246, hsa-miR-6882-5p, hsa-miR-219a-2-3p, hsa-miR-5572, hsa-miR-548d-5p, hsa-miR-6509-3p, hsa-miR-542-3p,
hsa-let-7e-5p, hsa-miR-665, hsa-miR-16-2-3p, hsa-miR-519e-3p, hsa-miR-548d-3p, hsa-miR-450b-5p, hsa-miR-29c-3p, hsa-miR-6785-5p, hsa-miR-1233-5p, hsa-miR-338-5p, hsa-miR-5100, hsa-miR-3162-5p, hsa-miR-181b-2-3p, hsa-miR-4732-3p, hsa-miR-217-5p, hsa-miR-4282, hsa-miR-6729-3p, hsa-miR-4688, hsa-miR-6513-5p, hsa-miR-208b-3p, hsa-miR-5590-5p, hsa-miR-4789-3p, hsa-let-7d-5p, hsa-miR-3915, hsa-miR-3155a,
hsa-miR-345-3p, hsa-miR-7152-5p, hsa-miR-4726-5p, hsa-miR-630, hsa-miR-6165, hsa-miR-1272, hsa-miR-3159, hsa-miR-3661, hsa-miR-494-3p, hsa-miR-4537, hsa-miR-4738-3p, hsa-miR-449c-5p, hsa-miR-133b, hsa-miR-4510, hsa-miR-3622a-3p, hsa-miR-224-5p, hsa-miR-30a-3p, hsa-miR-4496, hsa-miR-1276, hsa-miR-6130, hsa-miR-5193, hsa-miR-519a-3p, hsa-miR-7113-3p, hsa-miR-6134, hsa-let-7g-3p,
hsa-miR-1972, hsa-miR-4659b-5p, hsa-miR-1225-5p, hsa-miR-664b-3p, hsa-miR-144-5p, hsa-miR-198, hsa-miR-2909, hsa-miR-6727-3p, hsa-miR-548aq-5p, hsa-miR-5010-5p, hsa-miR-3124-3p, hsa-miR-4464, hsa-miR-320b, hsa-miR-4505, hsa-miR-6804-5p, hsa-miR-6894-5p, hsa-miR-520a-3p, hsa-miR-4699-3p, hsa-miR-499a-3p, hsa-miR-424-5p, hsa-miR-518a-3p, hsa-miR-5787, hsa-miR-892a, hsa-miR-6886-3p, hsa-miR-539-5p,
hsa-miR-655-5p, hsa-miR-1301-3p, hsa-miR-1268a, hsa-miR-7106-5p, hsa-miR-4761-5p, hsa-miR-550a-3p, hsa-miR-6849-3p, hsa-miR-6818-5p, hsa-miR-3121-5p, hsa-miR-500b-3p, hsa-miR-8076, hsa-miR-1281, hsa-miR-6808-3p, hsa-miR-4711-3p, hsa-miR-182-3p, hsa-miR-4655-5p, hsa-miR-371b-5p, hsa-miR-6864-3p, hsa-miR-7975, hsa-miR-216b-5p, hsa-miR-3652, hsa-miR-194-3p, hsa-miR-588, hsa-miR-3145-5p, hsa-miR-4773,
hsa-miR-6825-5p, hsa-miR-922, hsa-miR-378a-5p, hsa-miR-3135b, hsa-miR-520h, hsa-miR-6832-3p, hsa-miR-498-5p, hsa-miR-3158-5p, hsa-miR-4457, hsa-miR-4695-5p, hsa-miR-3190-5p, hsa-miR-4539, hsa-miR-363-3p, hsa-miR-6836-3p, hsa-miR-4500, hsa-miR-33b-5p, hsa-miR-4469, hsa-miR-644a, hsa-miR-3183, hsa-miR-339-5p, hsa-miR-7161-5p, hsa-miR-3136-5p, hsa-miR-199a-3p, hsa-miR-5006-3p, hsa-miR-6890-3p,
hsa-miR-1279, hsa-miR-4445-5p, hsa-miR-143-3p, hsa-miR-6758-3p, hsa-miR-7159-5p, hsa-miR-7703, hsa-miR-3163, hsa-miR-4310, hsa-miR-4640-5p, hsa-miR-4735-3p, hsa-miR-214-5p, hsa-miR-548ar-5p, hsa-miR-1295b-3p, hsa-miR-6774-5p, hsa-miR-769-3p, hsa-miR-6832-5p, hsa-miR-5195-3p, hsa-miR-4436b-3p, hsa-miR-1266-3p, hsa-miR-150-3p, hsa-let-7c-5p, hsa-miR-200c-5p, hsa-miR-3122, hsa-miR-5187-3p, hsa-miR-4691-5p,
hsa-miR-3138, hsa-miR-548v, hsa-miR-99b-5p, hsa-miR-328-3p, hsa-miR-765, hsa-miR-9-5p, hsa-miR-190a-5p, hsa-miR-1304-3p, hsa-miR-320c, hsa-miR-4693-5p, hsa-miR-187-3p, hsa-miR-4524b-3p, hsa-miR-3175, hsa-miR-6823-5p, hsa-miR-548az-5p, hsa-miR-663a, hsa-miR-3675-5p, hsa-miR-378j, hsa-miR-519c-3p, hsa-miR-3917, hsa-miR-3927-5p, hsa-miR-495-3p, hsa-miR-4279, hsa-miR-597-5p, hsa-miR-363-5p,
hsa-miR-3160-5p, hsa-miR-4468, hsa-miR-3922-5p, hsa-miR-518c-5p, hsa-miR-767-5p, hsa-miR-487b-3p, hsa-miR-6727-5p, hsa-miR-6892-5p, hsa-miR-5585-5p, hsa-miR-4288, hsa-miR-6799-3p, hsa-miR-3918, hsa-miR-514b-5p, hsa-miR-6847-3p, hsa-miR-891a-3p, hsa-miR-4714-3p, hsa-miR-1271-5p, hsa-miR-4508, hsa-miR-6516-5p, hsa-miR-381-5p, hsa-miR-4423-3p, hsa-miR-4678, hsa-miR-2355-5p, hsa-miR-1296-5p, hsa-miR-3137,
hsa-miR-4797-3p, hsa-miR-135b-5p, hsa-miR-125b-5p, hsa-miR-2115-3p, hsa-miR-503-5p, hsa-miR-181c-5p, hsa-miR-567, hsa-miR-2682-5p, hsa-miR-4433b-3p, hsa-miR-501-3p, hsa-miR-935, hsa-miR-1250-3p, hsa-miR-6069, hsa-miR-518e-5p, hsa-miR-758-3p, hsa-miR-4299, hsa-miR-1249-5p, hsa-miR-6861-3p, hsa-miR-4538, hsa-miR-148b-3p, hsa-miR-142-5p, hsa-miR-451b, hsa-miR-3177-3p, hsa-miR-4768-5p, hsa-miR-3977,
hsa-miR-1297, hsa-miR-548n, hsa-miR-548u, hsa-miR-365b-3p, hsa-miR-6080, hsa-miR-4641, hsa-miR-5685, hsa-miR-6736-5p, hsa-miR-9500, hsa-miR-5586-3p, hsa-miR-761, hsa-miR-8068, hsa-miR-29a-5p, hsa-miR-3909, hsa-miR-1200, hsa-miR-1270, hsa-miR-3614-5p, hsa-miR-4704-5p, hsa-miR-1252-3p, hsa-miR-548f-3p, hsa-miR-4264, hsa-miR-513a-5p, hsa-let-7i-5p, hsa-miR-377-3p, hsa-miR-5194,
hsa-miR-374a-5p, hsa-miR-1224-3p, hsa-miR-3191-5p, hsa-miR-3670, hsa-miR-636, hsa-miR-6808-5p, hsa-miR-214-3p, hsa-miR-106b-5p, hsa-miR-548f-5p, hsa-miR-3692-3p, hsa-miR-6762-3p, hsa-miR-4454, hsa-miR-373-3p, hsa-miR-2117, hsa-miR-6789-3p, hsa-miR-6778-3p, hsa-miR-1827, hsa-miR-941, hsa-miR-5591-3p, hsa-miR-1275, hsa-miR-8089, hsa-miR-4742-3p, hsa-miR-30c-5p, hsa-miR-3666, hsa-miR-510-3p,
hsa-miR-4276, hsa-miR-6507-5p, hsa-miR-33a-3p, hsa-miR-548s, hsa-miR-4723-5p, hsa-miR-548at-3p, hsa-miR-27b-5p, hsa-miR-1-3p, hsa-miR-4755-3p, hsa-miR-4654, hsa-miR-30b-5p, hsa-miR-6765-5p, hsa-miR-1911-5p, hsa-miR-6884-3p, hsa-miR-519d-5p, hsa-miR-523-5p, hsa-miR-6722-3p, hsa-miR-5584-3p, hsa-miR-6781-3p, hsa-miR-513b-5p, hsa-miR-8485, hsa-miR-15a-5p, hsa-miR-3911, hsa-miR-3126-5p, hsa-miR-505-3p,
hsa-miR-4531, hsa-miR-6856-3p, hsa-miR-1289, hsa-miR-4436b-5p, hsa-miR-6077, hsa-miR-3714, hsa-miR-6780a-5p, hsa-miR-32-3p, hsa-miR-3180-5p, hsa-miR-4803, hsa-miR-874-5p, hsa-miR-4791, hsa-miR-1225-3p, hsa-miR-34a-5p, hsa-miR-624-5p, hsa-miR-7-5p, hsa-miR-4430, hsa-miR-96-5p, hsa-miR-19b-3p, hsa-miR-4703-3p, hsa-miR-548ag, hsa-miR-548ao-3p, hsa-miR-3928-3p, hsa-miR-4713-5p, hsa-miR-3613-3p,
hsa-miR-762, hsa-miR-548ay-3p, hsa-miR-4478, hsa-miR-4722-5p, hsa-miR-3678-3p, hsa-miR-5088-5p, hsa-miR-4800-5p, hsa-miR-518d-3p, hsa-miR-1257, hsa-miR-6511a-5p, hsa-miR-4425, hsa-miR-4728-5p, hsa-miR-223-5p, hsa-miR-6790-5p, hsa-miR-330-5p, hsa-miR-548am-5p, hsa-miR-942-3p, hsa-miR-490-5p, hsa-miR-3064-3p, hsa-miR-362-3p, hsa-miR-3919, hsa-miR-632, hsa-miR-374b-3p, hsa-miR-148b-5p, hsa-miR-6769b-5p,
hsa-miR-4747-5p, hsa-miR-2053, hsa-miR-4638-5p, hsa-miR-6072, hsa-miR-4517, hsa-miR-95-5p, hsa-miR-6873-5p, hsa-miR-6879-5p, hsa-miR-552-3p, hsa-miR-8060, hsa-miR-1208, hsa-miR-5002-5p, hsa-miR-1914-5p, hsa-miR-4770, hsa-miR-3672, hsa-miR-132-5p, hsa-miR-2276-3p, hsa-miR-23b-3p, hsa-miR-3133, hsa-miR-718, hsa-miR-6883-3p, hsa-miR-4524a-3p, hsa-miR-132-3p, hsa-miR-92a-1-5p, hsa-miR-520g-3p,
hsa-miR-483-3p, hsa-miR-411-5p, hsa-miR-5582-3p, hsa-miR-3192-5p, hsa-miR-509-3-5p, hsa-miR-423-5p, hsa-miR-329-5p, hsa-miR-548aw, hsa-miR-98-3p, hsa-miR-6851-3p, hsa-miR-383-5p, hsa-miR-6757-5p, hsa-miR-548t-5p, hsa-miR-889-3p, hsa-miR-106a-5p, hsa-miR-4482-3p, hsa-miR-4683, hsa-miR-8053, hsa-miR-6788-5p, hsa-miR-643, hsa-miR-3938, hsa-miR-550a-3-5p, hsa-miR-6856-5p, hsa-miR-3913-5p, hsa-miR-654-5p,
hsa-miR-598-3p, hsa-miR-20a-3p, hsa-miR-1178-3p, hsa-miR-873-5p, hsa-miR-1287-3p, hsa-miR-1267, hsa-miR-5001-5p, hsa-miR-382-3p, hsa-miR-34a-3p, hsa-miR-4665-5p, hsa-miR-329-3p, hsa-miR-206, hsa-miR-592, hsa-miR-6875-5p, hsa-miR-6085, hsa-miR-4325, hsa-miR-4294, hsa-miR-615-3p, hsa-miR-8087, hsa-let-7f-1-3p, hsa-miR-4278, hsa-miR-5006-5p, hsa-miR-4716-3p, hsa-miR-892b, hsa-miR-152-3p,
hsa-miR-491-5p, hsa-miR-4710, hsa-miR-1261, hsa-miR-623, hsa-miR-616-5p, hsa-miR-150-5p, hsa-miR-548t-3p, hsa-miR-6124, hsa-miR-554, hsa-miR-7851-3p, hsa-miR-1914-3p, hsa-miR-6800-5p, hsa-miR-4766-3p, hsa-miR-203a-5p, hsa-miR-4256, hsa-miR-7978, hsa-miR-4487, hsa-miR-3176, hsa-miR-6891-5p, hsa-miR-5196-5p, hsa-miR-3978, hsa-miR-6771-3p, hsa-miR-4305, hsa-miR-6757-3p, hsa-miR-548c-5p,
hsa-miR-4275, hsa-miR-6891-3p, hsa-miR-4465, hsa-miR-586, hsa-miR-4664-5p, hsa-miR-5011-3p, hsa-miR-513c-5p, hsa-miR-7977, hsa-miR-5197-3p, hsa-miR-6750-5p, hsa-miR-6879-3p, hsa-miR-5695, hsa-miR-6855-3p, hsa-miR-943, hsa-miR-19b-1-5p, hsa-miR-5579-5p, hsa-miR-637, hsa-miR-7114-5p, hsa-miR-3943, hsa-miR-4525, hsa-miR-1255a, hsa-miR-4643, hsa-miR-4667-5p, hsa-miR-1265, hsa-miR-520a-5p,
hsa-miR-488-3p, hsa-miR-542-5p, hsa-miR-4456, hsa-miR-3120-3p, hsa-miR-6791-3p, hsa-miR-3189-5p, hsa-miR-6733-5p, hsa-miR-4480, hsa-miR-202-3p, hsa-miR-4697-5p, hsa-miR-1237-5p, hsa-miR-4495, hsa-miR-4295, hsa-miR-125a-5p, hsa-miR-142-3p, hsa-miR-548h-3p, hsa-miR-548au-5p, hsa-miR-3680-3p, hsa-miR-29b-2-5p, hsa-miR-548ap-3p, hsa-miR-507, hsa-miR-6831-3p, hsa-miR-367-5p, hsa-miR-1193, hsa-miR-409-3p,
hsa-miR-4662a-3p, hsa-miR-4776-3p, hsa-miR-4326, hsa-miR-3074-5p, hsa-miR-576-3p, hsa-miR-6865-3p, hsa-miR-106a-3p, hsa-miR-3155b, hsa-miR-320a-3p, hsa-miR-4437, hsa-miR-5586-5p, hsa-miR-6715b-5p, hsa-miR-626, hsa-miR-4433b-5p, hsa-miR-3613-5p, hsa-miR-7111-5p, hsa-miR-4762-5p, hsa-miR-3150a-3p, hsa-miR-6885-3p, hsa-miR-4263, hsa-miR-4784, hsa-miR-369-3p, hsa-miR-6129, hsa-miR-4712-5p, hsa-miR-6505-5p,
hsa-miR-548g-5p, hsa-miR-544a, hsa-miR-134-3p, hsa-miR-6743-5p, hsa-miR-379-3p, hsa-miR-4714-5p, hsa-miR-26a-5p, hsa-miR-3927-3p, hsa-miR-3616-3p, hsa-miR-4802-3p, hsa-miR-450a-5p, hsa-miR-4750-3p, hsa-miR-34b-5p, hsa-miR-182-5p, hsa-miR-6501-5p, hsa-miR-4269, hsa-miR-548e-3p, hsa-miR-548j-3p, hsa-miR-210-3p, hsa-miR-488-5p, hsa-miR-518a-5p, hsa-miR-548av-5p, hsa-miR-25-5p, hsa-miR-4324, hsa-miR-1255b-5p,
hsa-miR-4529-5p, hsa-miR-525-5p, hsa-miR-376b-3p, hsa-miR-300, hsa-miR-6872-3p, hsa-miR-548j-5p, hsa-miR-5680, hsa-miR-6753-5p, hsa-miR-556-3p, hsa-miR-6796-3p, hsa-miR-548bb-3p, hsa-miR-4756-3p, hsa-miR-4644, hsa-miR-7856-5p, hsa-miR-3152-3p, hsa-miR-6086, hsa-miR-6515-5p, hsa-miR-29c-5p, hsa-miR-4677-5p, hsa-miR-4455, hsa-miR-6871-3p, hsa-miR-6853-5p, hsa-miR-7705, hsa-miR-582-5p, hsa-miR-1229-5p,
hsa-miR-122b-3p, hsa-miR-1271-3p, hsa-miR-6838-5p, hsa-miR-4273, hsa-miR-6766-5p, hsa-miR-548ae-3p, hsa-miR-4489, hsa-miR-513a-3p, hsa-miR-3975, hsa-miR-26a-1-3p, hsa-miR-8062, hsa-miR-383-3p, hsa-miR-934, hsa-miR-212-3p, hsa-miR-4428, hsa-miR-138-5p, hsa-miR-4472, hsa-miR-215-3p, hsa-miR-4680-5p, hsa-miR-6813-3p, hsa-miR-4251, hsa-miR-4786-5p, hsa-miR-208b-5p, hsa-miR-4668-3p, hsa-miR-4443,
hsa-miR-6504-3p, hsa-miR-5004-5p, hsa-miR-29a-3p, hsa-miR-664a-3p, hsa-miR-340-3p, hsa-miR-6892-3p, hsa-miR-4427, hsa-miR-4684-5p, hsa-miR-4661-3p, hsa-miR-6729-5p, hsa-miR-548ah-3p, hsa-miR-4475, hsa-miR-4680-3p, hsa-miR-124-3p, hsa-miR-483-5p, hsa-miR-3153, hsa-miR-373-5p, hsa-miR-365a-3p, hsa-miR-324-3p, hsa-miR-6792-5p, hsa-miR-5093, hsa-miR-518f-5p, hsa-miR-16-1-3p, hsa-miR-137-3p, hsa-miR-574-5p,
hsa-miR-4283, hsa-miR-301b-3p, hsa-miR-6847-5p, hsa-miR-3201, hsa-miR-92b-3p, hsa-miR-6846-3p, hsa-miR-6848-5p, hsa-miR-450b-3p, hsa-miR-6734-5p, hsa-miR-3065-5p, hsa-miR-495-5p, hsa-miR-301a-3p, hsa-miR-367-3p, hsa-miR-6133, hsa-miR-6869-5p, hsa-miR-766-5p, hsa-miR-205-3p, hsa-miR-4536-5p, hsa-miR-5189-3p, hsa-miR-26b-5p, hsa-miR-6756-3p, hsa-miR-6736-3p, hsa-miR-4736, hsa-miR-7155-3p, hsa-miR-3149,
hsa-miR-4687-3p, hsa-miR-5698, hsa-miR-5087, hsa-miR-1468-3p, hsa-miR-3941, hsa-miR-5682, hsa-miR-31-5p, hsa-miR-4262, hsa-miR-5581-5p, hsa-miR-2467-3p, hsa-miR-19b-2-5p, hsa-miR-3942-5p, hsa-miR-4293, hsa-miR-548av-3p, hsa-miR-19a-3p, hsa-miR-3689c, hsa-miR-4503, hsa-miR-99b-3p, hsa-miR-940, hsa-miR-193a-3p, hsa-miR-296-5p, hsa-miR-5010-3p, hsa-miR-642a-5p, hsa-miR-4725-3p, hsa-miR-2113,
hsa-miR-203b-3p, hsa-miR-520f-3p, hsa-miR-519a-5p, hsa-miR-5589-3p, hsa-miR-371b-3p, hsa-miR-646, hsa-miR-6758-5p, hsa-miR-7973, hsa-miR-4315, hsa-miR-28-5p, hsa-miR-518f-3p, hsa-miR-4748, hsa-miR-200c-3p, hsa-miR-5684, hsa-miR-4311, hsa-miR-30d-3p, hsa-miR-518b, hsa-miR-6792-3p
